microRNA: gga-miR-1466
Species: Gallus gallus
Database: miRDB v6.0
Method: targets predicted by MirTarget, scored from 50 to 100; a score above 80 is most likely real

Predicted targets, score 80 to 90 (4):
LPCAT1, KPNA1, ATP5C1, FAM78A

Predicted targets, score 90 to 100 (1):
- MAP2K3 (mitogen-activated protein kinase kinase 3)
